# negative regulation of interleukin-16 production

Organism: Homo sapiens
Source: Gene Ontology annotations
Aspect: biological process
Evidence codes: IDA direct assay

Any process that stops, prevents, or reduces the frequency, rate, or extent of interleukin-16 production.

Genes annotated directly (2):
- MIR145 (microRNA 145): involved in, IDA (part of negative regulation of inflammatory response; occurs in macrophage) PMID:30634164
- MIR125A (microRNA 125a): involved in, IDA (occurs in monocyte) PMID:30089723

Identifier: GO:0032699
Synonyms: down regulation of interleukin-16 production; down-regulation of interleukin-16 production; downregulation of interleukin-16 production; negative regulation of IL-16 production
Parent terms: is a negative regulation of cytokine production; is a regulation of interleukin-16 production
Regulates: negatively regulates interleukin-16 production
